GO term: positive regulation of iridophore differentiation
Species: Danio rerio
Database: Gene Ontology annotations
Description: Any process that activates or increases the frequency, rate or extent of iridophore differentiation.
Identifier: GO:0050945
Synonyms: up regulation of iridophore differentiation; up-regulation of iridophore differentiation; upregulation of iridophore differentiation
Parent terms: is a regulation of iridophore differentiation; is a positive regulation of pigment cell differentiation
Regulates: positively regulates iridophore differentiation
Aspect: biological process
Evidence codes: IMP mutant phenotype

Genes annotated directly (1):
- tfec (transcription factor EC): acts upstream of or within, IMP PMID:33439865
